# GO0006939 smooth muscle contraction

Organism: Rattus norvegicus
Source: miEAA, miRWalk GO mature

microRNAs (1):
rno-miR-328a-3p
